Organism: Xenopus tropicalis
Source: Alliance of Genome Resources disease annotations
Evidence codes: IEA electronic annotation

Associated genes (16):
- adamts13 (ADAM metallopeptidase with thrombospondin type 1 motif 13): marker via orthology, IEA based on ADAMTS13 (Hsa)
- f13a1 (coagulation factor XIII, A1 polypeptide): implicated via orthology, IEA based on F13A1 (Hsa)
- f2 (coagulation factor II, thrombin): marker via orthology, IEA based on F2 (Hsa) | implicated via orthology, IEA based on F2 (Rno)
- f3 (coagulation factor III (thromboplastin, tissue factor)): marker via orthology, IEA based on F3 (Hsa), F3 (Rno) | implicated via orthology, IEA based on F3 (Hsa)
- fga (fibrinogen alpha chain): marker via orthology, IEA based on Fga (Rno)
- il10 (interleukin 10): marker via orthology, IEA based on IL10 (Hsa)
- il6 (interleukin 6): implicated via orthology, IEA based on Il6 (Rno) | marker via orthology, IEA based on IL6 (Hsa), Il6 (Rno); IEA based on IL6 (Hsa)
- LOC100497748 (thrombomodulin): implicated via orthology, IEA based on THBD (Hsa)
- plat (plasminogen activator, tissue): implicated via orthology, IEA based on Plat (Rno) | marker via orthology, IEA based on PLAT (Hsa), Plat (Rno)
- proc (protein C, inactivator of coagulation factors Va and VIIIa): marker via orthology, IEA based on PROC (Hsa)
- prtn3 (proteinase 3): marker via orthology, IEA based on ELANE (Hsa)
- serpinc1 (serpin peptidase inhibitor, clade C (antithrombin), member 1): implicated via orthology, IEA based on SERPINC1 (Hsa), serpinc1 (Dre)
- serpine1 (serpin peptidase inhibitor, clade E (nexin, plasminogen activator inhibitor type 1), member 1): marker via orthology, IEA based on Serpine1 (Rno)
- thbd (thrombomodulin): implicated via orthology, IEA based on THBD (Hsa)
- tnf (tumor necrosis factor): marker via orthology, IEA based on TNF (Hsa)
- xilr1 (Ig-like receptor 1): marker via orthology, IEA based on GP6 (Hsa)

Disease: disseminated intravascular coagulation
A disorder characterized by procoagulant substances entering the general circulation causing a systemic thrombotic process. The activation of the clotting mechanism may arise from any of a number of disorders. A majority of the patients manifest skin lesions, sometimes leading to PURPURA FULMINANS.
Identifier: DOID:11247
Synonyms: Consumption Coagulopathies; Consumption Coagulopathy; defibrination syndrome; DIC; diffuse or disseminated intravascular coagulation
Parent terms: is a blood coagulation disease; is a hemorrhagic disease; is a thrombophilia
Child terms with annotated genes: DIC in newborn (1)
